GO term: succinate dehydrogenase (quinone) activity
Species: Danio rerio
Database: Gene Ontology annotations
Description: Catalysis of the reaction: a quinone + succinate = a quinol + fumarate.
Identifier: GO:0008177
Parent terms: is a succinate dehydrogenase activity; is a oxidoreductase activity, acting on the CH-CH group of donors, quinone or related compound as acceptor
Aspect: molecular function
Evidence codes: IBA biological aspect of ancestor; IEA electronic annotation; ISS sequence or structural similarity

Genes annotated directly (2):
- sdha (succinate dehydrogenase complex, subunit A, flavoprotein (Fp)): contributes to, ISS; IBA | enables, IEA
- sdhb (succinate dehydrogenase complex, subunit B, iron sulfur (Ip)): enables, IEA; ISS
